NUTM2B (Homo sapiens): relations recorded in curated interaction databases

NUTM2B interacts with ATXN1 (BioGRID) [PMID 16713569].